Gene set: ino80 complex
Organism: Homo sapiens
Source: Harmonizome dataset COMPARTMENTS Text-mining Protein Localization Evidence Scores
Set type: cellular component
Association: protein-cellular component associations from automated text-mining of biomedical literature
Measurement: association by text-mining
A multisubunit protein complex that contains the Ino80p ATPase; exhibits chromatin remodeling activity and 3' to 5' DNA helicase activity. (Gene Ontology, GO_0031011)

Genes (64):
- ACTR8 (actin related protein 8)
- INO80C (INO80 complex subunit C)
- YY1 (YY1 transcription factor)
- SMARCA2 (SWI/SNF related BAF chromatin remodeling complex subunit ATPase 2)
- SRCAP (Snf2 related CREBBP activator protein)
- NFRKB (nuclear factor related to kappaB binding protein)
- SMARCA4 (SWI/SNF related BAF chromatin remodeling complex subunit ATPase 4)
- H2AC17 (H2A clustered histone 17)
- H2AC7 (H2A clustered histone 7)
- H2AC14 (H2A clustered histone 14)
- H2AJ (H2A.J histone)
- H2AC12 (H2A clustered histone 12)
- H2AC11 (H2A clustered histone 11)
- MACROH2A2 (macroH2A.2 histone)
- H2AC8 (H2A clustered histone 8)
- H2AC4 (H2A clustered histone 4)
- H2AZ2 (H2A.Z variant histone 2)
- H2AB1 (H2A.B variant histone 1)
- H2AB2 (H2A.B variant histone 2)
- MACROH2A1 (macroH2A.1 histone)
- H2AC20 (H2A clustered histone 20)
- H2AC19 (H2A clustered histone 19)
- H2AC18 (H2A clustered histone 18)
- KAT8 (lysine acetyltransferase 8)
- BAP1 (BRCA1 associated deubiquitinase 1)
- H2AX (H2A.X variant histone)
- WDR5 (WD repeat domain 5)
- ZNF143 (zinc finger protein 143)
- NAP1L1 (nucleosome assembly protein 1 like 1)
- BATF (basic leucine zipper ATF-like transcription factor)
- MCRS1 (microspherule protein 1)
- ADRM1 (ADRM1 26S proteasome ubiquitin receptor)
- RAD54B (RAD54 homolog B)
- UCHL3 (ubiquitin C-terminal hydrolase L3)
- CAND1 (cullin associated and neddylation dissociated 1)
- CAND2 (cullin associated and neddylation dissociated 2 (putative))
- PIF1 (PIF1 5'-to-3' DNA helicase)
- ATR (ATR checkpoint kinase)
- EP400 (E1A binding protein p400)
- HCFC1 (host cell factor C1)
- EBF1 (EBF transcription factor 1)
- VPS72 (vacuolar protein sorting 72 homolog)
- RUVBL2 (RuvB like AAA ATPase 2)
- H2AZ1 (H2A.Z variant histone 1)
- SUPT6H (SPT6 homolog, histone chaperone and transcription elongation factor)
- ATF2 (activating transcription factor 2)
- XRCC3 (X-ray repair cross complementing 3)
- KAT5 (lysine acetyltransferase 5)
- IRF4 (interferon regulatory factor 4)
- RAD18 (RAD18 E3 ubiquitin protein ligase)
- FOXA2 (forkhead box A2)
- PAX5 (paired box 5)
- SMC3 (structural maintenance of chromosomes 3)
- RAD21 (RAD21 cohesin complex component)
- RAD51 (RAD51 recombinase)
- CCND2 (cyclin D2)
- XPC (XPC complex subunit, DNA damage recognition and repair factor)
- ATP11A (ATPase phospholipid transporting 11A)
- ACTN4 (actinin alpha 4)
- PCNA (proliferating cell nuclear antigen)
- H3-7 (H3.7 histone (putative))
- H3-3B (H3.3 histone B)
- H3-3A (H3.3 histone A)
- ETS1 (ETS proto-oncogene 1, transcription factor)
